diazepam
Homo sapiens, DrugCentral

Targets (14):
- GABRA2 (gamma-aminobutyric acid type A receptor subunit alpha2): positive allosteric modulator; mechanism of action; pKi 7.699; ion channel
- GABRA5 (gamma-aminobutyric acid type A receptor subunit alpha5): positive allosteric modulator; mechanism of action; pKi 7.203; ion channel
- GABRA1 (gamma-aminobutyric acid type A receptor subunit alpha1): positive allosteric modulator; mechanism of action; pEC50 7.143; ion channel
- AKR1C2 (aldo-keto reductase family 1 member C2): pIC50 5.62; enzyme
- GABRG2 (gamma-aminobutyric acid type A receptor subunit gamma2): positive allosteric modulator; mechanism of action; pEC50 7.143; ion channel
- GABRB3 (gamma-aminobutyric acid type A receptor subunit beta3): positive allosteric modulator; mechanism of action; pKi 7.699; ion channel
- GABRA3 (gamma-aminobutyric acid type A receptor subunit alpha3): positive allosteric modulator; mechanism of action; pKi 7.65; ion channel
- AKR1C1 (aldo-keto reductase family 1 member C1): pIC50 5.25; enzyme
- ADORA3 (adenosine A3 receptor): pIC50 7.92; gpcr
- AKR1C3 (aldo-keto reductase family 1 member C3): pIC50 4.08; enzyme
- CYP3A4 (cytochrome P450 family 3 subfamily A member 4): pKi 4.42; enzyme
- GABRB2 (gamma-aminobutyric acid type A receptor subunit beta2): positive allosteric modulator; mechanism of action; pKi 7.203; ion channel
- ADRA1A (adrenoceptor alpha 1A): allosteric modulator; pKi 4.1; gpcr
- GABRG3 (gamma-aminobutyric acid type A receptor subunit gamma3): positive allosteric modulator; mechanism of action; pKi 7.203; ion channel
